# MP_INCREASED_STERNEBRA_NUMBER

Organism: Mus musculus
Source: MSigDB 2026.2.Mm, Mammalian Phenotype Ontology

increased average number of the segments of the primordial sternum of the embryo; these segments fuse to form the body of the adult vertebrate sternum

Members (7):
Hoxa5, Hoxc4, Hoxc8, Kmt2a, Rpl38, Tshz1, Zbtb16

Exact source: MP:0012284
